Organism: Candidozyma auris
Source: Gene Ontology annotations
Aspect: molecular function
Evidence codes: IEA electronic annotation

Genes annotated directly: enables, IEA (6):
- B9J08_002155
- B9J08_000519
- B9J08_000323
- B9J08_003669
- B9J08_001783
- CJI97_003744

Further genes annotated to more specific terms (76):
- B9J08_000060
- B9J08_000269
- B9J08_000353
- B9J08_000372
- B9J08_000587
- B9J08_000692
- B9J08_000733
- B9J08_000875
- B9J08_001094
- B9J08_001386
- B9J08_001562
- B9J08_001636
- B9J08_001647
- B9J08_001739
- B9J08_001776
- B9J08_001847
- B9J08_002048
- B9J08_002088
- B9J08_002484
- B9J08_002623
- B9J08_002672
- B9J08_003066
- B9J08_003115
- B9J08_003206
- B9J08_003212
- B9J08_003589
- B9J08_003611
- B9J08_003624
- B9J08_003626
- B9J08_003816
- B9J08_003856
- B9J08_003995
- B9J08_004178
- B9J08_004346
- B9J08_004370
- B9J08_004459
- B9J08_004549
- B9J08_004677
- B9J08_004714
- B9J08_004729
- B9J08_004762
- B9J08_004769
- B9J08_004818
- B9J08_004906
- B9J08_005018
- B9J08_005250
- B9J08_005377
- B9J08_005447
- BCY1 (cAMP-dependent protein kinase regulatory subunit BCY1)
- CDC25
- CJI97_000066
- CJI97_000443
- CJI97_000582
- CJI97_000758
- CJI97_001218
- CJI97_001512
- CJI97_001659
- CJI97_002365
- CJI97_002635
- CJI97_002725
- CJI97_002874
- CJI97_003187
- CJI97_003287
- CJI97_003380
- CJI97_003460
- CJI97_003889
- CJI97_004097
- CJI97_004528
- CJI97_004722
- CJI97_004737
- CJI97_005019
- CJI97_005323
- CJI97_005530
- CNB1 (calcineurin regulatory subunit B)
- GPA2 (guanine nucleotide-binding protein subunit alpha)
- IRA2 (Ras GTPase activating protein IRA2)

GO term: enzyme regulator activity
A molecular function regulator that modulates a catalytic activity.
Identifier: GO:0030234
Synonyms: catalytic regulator activity; enzyme modulator
Parent terms: is a molecular function regulator activity
Child terms with annotated genes: enzyme inhibitor activity (10); enzyme activator activity (36); cyclase regulator activity (1); kinase regulator activity (16); phosphatase regulator activity (13); ubiquitin-protein transferase regulator activity (4); nucleoside-triphosphatase regulator activity (33); peptidase regulator activity (1); acetolactate synthase regulator activity (1)
